GO0019838 growth factor binding
Homo sapiens, miEAA, miRWalk GO mature

microRNAs (69):
hsa-let-7a-5p hsa-let-7c hsa-let-7c-5p hsa-let-7d-5p hsa-miR-1-3p hsa-miR-100-5p hsa-miR-101-3p hsa-miR-103a-3p hsa-miR-10a-5p hsa-miR-10b-5p hsa-miR-122-5p hsa-miR-124-3p hsa-miR-1249-3p hsa-miR-125a-5p hsa-miR-125b-5p hsa-miR-128-3p hsa-miR-129-5p hsa-miR-1296-5p hsa-miR-130a-3p hsa-miR-140-3p hsa-miR-140-5p hsa-miR-141-3p hsa-miR-142-3p hsa-miR-149-5p hsa-miR-155-5p
hsa-miR-15a-5p hsa-miR-16-5p hsa-miR-17-5p hsa-miR-181a-5p hsa-miR-181c-5p hsa-miR-182-5p hsa-miR-186-5p hsa-miR-192-5p hsa-miR-194-5p hsa-miR-197-3p hsa-miR-199a-5p hsa-miR-199b-5p hsa-miR-19a-3p hsa-miR-19b-1-5p hsa-miR-19b-3p hsa-miR-200b-3p hsa-miR-200c-3p hsa-miR-204-5p hsa-miR-205-5p hsa-miR-20a-5p hsa-miR-21-5p hsa-miR-210-3p hsa-miR-215-5p hsa-miR-22-3p hsa-miR-24-3p
hsa-miR-26a-5p hsa-miR-26b-5p hsa-miR-27a-3p hsa-miR-302c-3p hsa-miR-30a-5p hsa-miR-326 hsa-miR-331-3p hsa-miR-335-5p hsa-miR-424-5p hsa-miR-548d-3p hsa-miR-559 hsa-miR-590-3p hsa-miR-615-3p hsa-miR-7-5p hsa-miR-92a-3p hsa-miR-92b-3p hsa-miR-93-3p hsa-miR-93-5p hsa-miR-98-5p
